Organism: Homo sapiens
Source: DSigDB
Evidence: PubChem bioassay activity

Targets (5):
- AHR (aryl hydrocarbon receptor): AhR Potency (uM) 34.9013 uM; Potency 55.3148 uM
- AR (androgen receptor): Potency 44.3416 uM
- ESR1 (estrogen receptor 1): Potency 11.0368 uM
- NFE2L2 (NFE2 like bZIP transcription factor 2): Potency 27.7231 uM; Ratio Potency (uM) 27.7231 uM
- NR3C1 (nuclear receptor subfamily 3 group C member 1)

Compound: 2-Acetamidofluorene
